Relations of Homo sapiens NUDT16L1 in MSigDB transcription factor motif sets, through Pathway Commons

NUDT16L1 has its expression controlled by SP1; ZBTB14.